Organism: Homo sapiens
Source: CellMarker 2.0
Tissue: Pancreas
Condition: normal

Marker genes (21):
- PAX6 (paired box 6): single-cell sequencing (PMID 27693023)
- CHN2 (chimerin 2): reported as ARHGAP3; single-cell sequencing (PMID 27693023)
- ID4 (inhibitor of DNA binding 4): single-cell sequencing (PMID 27693023)
- EGR3 (early growth response 3): single-cell sequencing (PMID 27693023)
- ARX (aristaless related homeobox): single-cell sequencing (PMID 27693023)
- ID2 (inhibitor of DNA binding 2): single-cell sequencing (PMID 27693023)
- LMO3 (LIM domain only 3): reported as RBTN3; single-cell sequencing (PMID 27693023)
- SLITRK6 (SLIT and NTRK like family member 6): single-cell sequencing (PMID 27693023)
- MEIS2 (Meis homeobox 2): single-cell sequencing (PMID 27693023)
- THSD7A (thrombospondin type 1 domain containing 7A): single-cell sequencing (PMID 27693023)
- CARTPT (CART prepropeptide): single-cell sequencing (PMID 27693023)
- PTGFR (prostaglandin F receptor): single-cell sequencing (PMID 27693023)
- SPP1 (secreted phosphoprotein 1): experiment (PMID 34498099)
- ENTPD2 (ectonucleoside triphosphate diphosphohydrolase 2): single-cell sequencing (PMID 27693023)
- ZNF506 (zinc finger protein 506): single-cell sequencing (PMID 27693023)
- ETV1 (ETS variant transcription factor 1): single-cell sequencing (PMID 27693023)
- MEIS1 (Meis homeobox 1): single-cell sequencing (PMID 27693023)
- FOLR1 (folate receptor alpha): experiment (PMID 34498099)
- PPA1 (inorganic pyrophosphatase 1): reported as PP; experiment (PMID 34498099)
- AQP3 (aquaporin 3 (Gill blood group)): single-cell sequencing (PMID 27693023)
- SERTM1 (serine rich and transmembrane domain containing 1): single-cell sequencing (PMID 27693023)

Cell type: Pancreatic polypeptide cell, Pancreas
Cell Ontology: CL:0002275
Papers: A Single-Cell Transcriptome Atlas of the Human Pancreas. Cell systems 2016 (PMID 27693023) | Characterisation of Ppy-lineage cells clarifies the functional heterogeneity of pancreatic beta cells in mice. Diabetologia 2021 (PMID 34498099)
